Organism: Xenopus tropicalis
Source: Alliance of Genome Resources disease annotations
Evidence codes: IEA electronic annotation

Associated genes (1):
- ndufv2 (NADH:ubiquinone oxidoreductase core subunit V2): implicated via orthology, IEA based on NDUFV2 (Hsa)

Disease: nuclear type mitochondrial complex I deficiency 7
A nuclear type mitochondrial complex I deficiency that has material basis in homozygous or compound heterozygous mutation in the NDUFV2 gene on chromosome 18p11.22.
Identifier: DOID:0112092
Synonyms: MC1DN7; NDUFV2-RELATED CONDITION
Parent terms: is a autosomal recessive disease; is a nuclear type mitochondrial complex I deficiency
